# protein phosphatase 2B binding (GO:0030346)

Organism: Homo sapiens
Source: miEAA, GO Annotations indirect mature

microRNAs (130):
hsa-miR-1-3p, hsa-miR-106b-5p, hsa-miR-10b-5p, hsa-miR-1178-3p, hsa-miR-122-5p, hsa-miR-1253, hsa-miR-1267, hsa-miR-1277-5p, hsa-miR-129-5p, hsa-miR-1304-3p, hsa-miR-143-5p, hsa-miR-147a, hsa-miR-15a-5p, hsa-miR-15b-5p, hsa-miR-16-5p, hsa-miR-181a-2-3p, hsa-miR-1827, hsa-miR-185-5p, hsa-miR-18a-3p, hsa-miR-190a-3p, hsa-miR-1910-3p, hsa-miR-195-5p, hsa-miR-197-3p, hsa-miR-19a-3p, hsa-miR-19b-3p,
hsa-miR-206, hsa-miR-21-5p, hsa-miR-214-5p, hsa-miR-218-5p, hsa-miR-2276-3p, hsa-miR-24-3p, hsa-miR-26b-5p, hsa-miR-298, hsa-miR-29a-5p, hsa-miR-30a-5p, hsa-miR-30b-5p, hsa-miR-30c-5p, hsa-miR-30d-5p, hsa-miR-30e-5p, hsa-miR-3189-5p, hsa-miR-32-5p, hsa-miR-331-3p, hsa-miR-335-5p, hsa-miR-3650, hsa-miR-367-5p, hsa-miR-377-3p, hsa-miR-378a-3p, hsa-miR-383-3p, hsa-miR-3911, hsa-miR-3920,
hsa-miR-411-5p, hsa-miR-423-5p, hsa-miR-4265, hsa-miR-4271, hsa-miR-4284, hsa-miR-4290, hsa-miR-4294, hsa-miR-4296, hsa-miR-4322, hsa-miR-4423-5p, hsa-miR-4433b-3p, hsa-miR-4466, hsa-miR-4485-5p, hsa-miR-4493, hsa-miR-452-3p, hsa-miR-4524a-3p, hsa-miR-4524b-3p, hsa-miR-4533, hsa-miR-4649-3p, hsa-miR-4676-5p, hsa-miR-4695-3p, hsa-miR-4725-3p, hsa-miR-4746-3p, hsa-miR-4747-3p, hsa-miR-4747-5p,
hsa-miR-4758-3p, hsa-miR-4790-3p, hsa-miR-488-5p, hsa-miR-5011-5p, hsa-miR-504-3p, hsa-miR-5093, hsa-miR-5196-5p, hsa-miR-5698, hsa-miR-5699-5p, hsa-miR-574-5p, hsa-miR-575, hsa-miR-580-3p, hsa-miR-605-3p, hsa-miR-6072, hsa-miR-6083, hsa-miR-6126, hsa-miR-621, hsa-miR-642a-5p, hsa-miR-644a, hsa-miR-6501-5p, hsa-miR-6509-3p, hsa-miR-6511a-5p, hsa-miR-6514-3p, hsa-miR-6734-3p, hsa-miR-6736-3p,
hsa-miR-675-5p, hsa-miR-6752-3p, hsa-miR-6769a-3p, hsa-miR-6770-5p, hsa-miR-6780b-5p, hsa-miR-6783-5p, hsa-miR-6787-3p, hsa-miR-6806-5p, hsa-miR-6811-3p, hsa-miR-6812-3p, hsa-miR-6818-5p, hsa-miR-6823-5p, hsa-miR-6832-5p, hsa-miR-6847-3p, hsa-miR-6858-3p, hsa-miR-6867-5p, hsa-miR-6886-3p, hsa-miR-6890-3p, hsa-miR-6891-3p, hsa-miR-7106-3p, hsa-miR-7113-3p, hsa-miR-744-3p, hsa-miR-7845-5p, hsa-miR-7977, hsa-miR-8055,
hsa-miR-8057, hsa-miR-875-3p, hsa-miR-92a-3p, hsa-miR-92b-3p, hsa-miR-938
